CHEMBL1967116
Homo sapiens, DSigDB

Evidence: kinase inhibitor profiling, Roche panel

Targets (21):
- ABL1 (ABL proto-oncogene 1, non-receptor tyrosine kinase): Ki 1.58489 nM
- AURKA (aurora kinase A): Ki 6.30957 nM
- AURKB (aurora kinase B): Ki 1.99526 nM
- BLK (BLK proto-oncogene, Src family tyrosine kinase): Ki 1.58489 nM
- CSF1R (colony stimulating factor 1 receptor): Ki 1.58489 nM
- FGFR1 (fibroblast growth factor receptor 1): Ki 7.94328 nM
- FLT1 (fms related receptor tyrosine kinase 1): Ki 0.199526 nM
- FLT3 (fms related receptor tyrosine kinase 3): Ki 1.25893 nM
- FLT4 (fms related receptor tyrosine kinase 4): Ki 2.51189 nM
- FYN (FYN proto-oncogene, Src family tyrosine kinase): Ki 6.30957 nM
- HIPK4 (homeodomain interacting protein kinase 4): Ki 12.5893 nM
- KDR (kinase insert domain receptor): Ki 3.16228 nM
- KIT (KIT proto-oncogene, receptor tyrosine kinase): Ki 1.0 nM
- LCK (LCK proto-oncogene, Src family tyrosine kinase): Ki 1.0 nM
- LYN (LYN proto-oncogene, Src family tyrosine kinase): Ki 2.51189 nM
- MAP4K5 (mitogen-activated protein kinase kinase kinase kinase 5): Ki 2.51189 nM
- MET (MET proto-oncogene, receptor tyrosine kinase): Ki 7.94328 nM
- NTRK1 (neurotrophic receptor tyrosine kinase 1): Ki 7.94328 nM
- NTRK2 (neurotrophic receptor tyrosine kinase 2): Ki 12.5893 nM
- PLK4 (polo like kinase 4): Ki 12.5893 nM
- RPS6KB1 (ribosomal protein S6 kinase B1): Ki 10.0 nM
